# Liver-monocyte

Organism: Homo sapiens
Source: Harmonizome dataset Tabula Sapiens Gene-Cell Associations
Set type: cell type
Association: gene-cell type associations by differential expression of gene across cell types
Measurement: gene expression by RNA-seq

monocyte from liver associated with CL_0000576 (Tabula Sapiens)

Genes (100):
- G0S2 (G0/G1 switch 2)
- EREG (epiregulin)
- SERPINB9 (serpin family B member 9)
- IFI30 (IFI30 lysosomal thiol reductase)
- CCRL2 (C-C motif chemokine receptor like 2)
- NLRP3 (NLR family pyrin domain containing 3)
- ADGRE2 (adhesion G protein-coupled receptor E2)
- INSIG1 (insulin induced gene 1)
- HBEGF (heparin binding EGF like growth factor)
- PHACTR1 (phosphatase and actin regulator 1)
- IL1B (interleukin 1 beta)
- SLC16A6 (solute carrier family 16 member 6)
- FFAR2 (free fatty acid receptor 2)
- SYN1 (synapsin I)
- LILRB1 (leukocyte immunoglobulin like receptor B1)
- LFNG (LFNG O-fucosylpeptide 3-beta-N-acetylglucosaminyltransferase)
- TNFRSF1B (TNF receptor superfamily member 1B)
- IL10 (interleukin 10)
- NAMPT (nicotinamide phosphoribosyltransferase)
- PTPRE (protein tyrosine phosphatase receptor type E)
- FOSL2 (FOS like 2, AP-1 transcription factor subunit)
- ITGAX (integrin subunit alpha X)
- SPATA13 (spermatogenesis associated 13)
- PFKFB3 (6-phosphofructo-2-kinase/fructose-2,6-biphosphatase 3)
- THBD (thrombomodulin)
- C5AR1 (complement C5a receptor 1)
- TTYH2 (tweety family member 2)
- SLC43A2 (solute carrier family 43 member 2)
- PPP1R17 (protein phosphatase 1 regulatory subunit 17)
- ADGRE1 (adhesion G protein-coupled receptor E1)
- FPR2 (formyl peptide receptor 2)
- SRGN (serglycin)
- THBS1 (thrombospondin 1)
- HLA-DRB5 (major histocompatibility complex, class II, DR beta 5)
- LITAF (lipopolysaccharide induced TNF factor)
- LYN (LYN proto-oncogene, Src family tyrosine kinase)
- AQP9 (aquaporin 9)
- STXBP2 (syntaxin binding protein 2)
- SH2B3 (SH2B adaptor protein 3)
- CD300E (CD300e molecule)
- CHST15 (carbohydrate sulfotransferase 15)
- MXD1 (MAX dimerization protein 1)
- PLAUR (plasminogen activator, urokinase receptor)
- GPR35 (G protein-coupled receptor 35)
- ADGRE3 (adhesion G protein-coupled receptor E3)
- TNFSF13B (TNF superfamily member 13b)
- NOD2 (nucleotide binding oligomerization domain containing 2)
- BASP1 (brain abundant membrane attached signal protein 1)
- RNF149 (ring finger protein 149)
- C5AR2 (complement C5a receptor 2)
- PPIF (peptidylprolyl isomerase F)
- COTL1 (coactosin like F-actin binding protein 1)
- CFP (complement factor properdin)
- HPSE (heparanase)
- RAB20 (RAB20, member RAS oncogene family)
- SAMSN1 (SAM domain, SH3 domain and nuclear localization signals 1)
- CHST2 (carbohydrate sulfotransferase 2)
- SLC2A6 (solute carrier family 2 member 6)
- ATP2B1 (ATPase plasma membrane Ca2+ transporting 1)
- FFAR3 (free fatty acid receptor 3)
- BCL2A1 (BCL2 related protein A1)
- PAG1 (phosphoprotein membrane anchor with glycosphingolipid microdomains 1)
- MYD88 (MYD88 innate immune signal transduction adaptor)
- STX11 (syntaxin 11)
- GPCPD1 (glycerophosphocholine phosphodiesterase 1)
- IFNAR2 (interferon alpha and beta receptor subunit 2)
- ZEB2 (zinc finger E-box binding homeobox 2)
- TCIRG1 (T cell immune regulator 1, ATPase H+ transporting V0 subunit a3)
- LIMS1 (LIM zinc finger domain containing 1)
- NR4A3 (nuclear receptor subfamily 4 group A member 3)
- CYBB (cytochrome b-245 beta chain)
- FCER1G (Fc epsilon receptor Ig)
- AMPD2 (adenosine monophosphate deaminase 2)
- MAP3K8 (mitogen-activated protein kinase kinase kinase 8)
- SLC2A14 (solute carrier family 2 member 14)
- CNEP1R1 (CTD nuclear envelope phosphatase 1 regulatory subunit 1)
- HPS3 (HPS3 biogenesis of lysosomal organelles complex 2 subunit 1)
- SLC2A3 (solute carrier family 2 member 3)
- SNX18 (sorting nexin 18)
- VMO1 (vitelline membrane outer layer 1 homolog)
- GZF1 (GDNF inducible zinc finger protein 1)
- CCR5 (C-C motif chemokine receptor 5)
- DMXL2 (Dmx like 2)
- CTSS (cathepsin S)
- SLC24A4 (solute carrier family 24 member 4)
- CASP1 (caspase 1)
- FGR (FGR proto-oncogene, Src family tyrosine kinase)
- CARD16 (caspase recruitment domain family member 16)
- LTA4H (leukotriene A4 hydrolase)
- PLSCR1 (phospholipid scramblase 1)
- LILRA1 (leukocyte immunoglobulin like receptor A1)
- SIDT2 (SID1 transmembrane family member 2)
- PPM1F (protein phosphatase, Mg2+/Mn2+ dependent 1F)
- SNAI1 (snail family transcriptional repressor 1)
- LILRB2 (leukocyte immunoglobulin like receptor B2)
- AP1S2 (adaptor related protein complex 1 subunit sigma 2)
- PIK3CG (phosphatidylinositol-4,5-bisphosphate 3-kinase catalytic subunit gamma)
- IL10RA (interleukin 10 receptor subunit alpha)
- SH3BP2 (SH3 domain binding protein 2)
- PLXNC1 (plexin C1)
